Disease: ptosis
Species: Drosophila melanogaster
Database: Alliance of Genome Resources disease annotations
Description: An eye disease characterized by the drooping or falling of the upper or lower eyelid.
Identifier: DOID:0060260
Synonyms: blepharoptoses; blepharoptosis; drooping eyelid; Eyelid Ptoses; eyelid ptosis
Parent terms: is a eyelid disease
Child terms with annotated genes: Baraitser-Winter syndrome (7); Ohdo syndrome (2); 3MC syndrome 2 (2); congenital fibrosis of the extraocular muscles 2 (1); Oliver-McFarlane syndrome (1)
Evidence codes: IEA electronic annotation

Associated genes (5):
- croc (crocodile): implicated via orthology, IEA based on FOXC2 (Hsa)
- betaTub60D (beta-Tubulin at 60D): implicated via orthology, IEA based on TUB2 (Sce)
- betaTub56D (beta-Tubulin at 56D): implicated via orthology, IEA based on TUB2 (Sce)
- betaTub85D (beta-Tubulin at 85D): implicated via orthology, IEA based on TUB2 (Sce)
- betaTub97EF (beta-Tubulin at 97EF): implicated via orthology, IEA based on TUB2 (Sce)

Further genes annotated to more specific terms (13):
Act5C, CG15818, kto, Act88F, Arp53D, Act87E, sws, Act79B, Act57B, lectin-22C, PHDP, Act42A, enok
